# autosomal recessive congenital ichthyosis 1

Organism: Xenopus laevis
Source: Alliance of Genome Resources disease annotations
Evidence codes: IEA electronic annotation

An autosomal recessive congenital ichthyosis that is characterized by lamellar ichthyosis, ectropion, eclabium and hyperkeratosis that has material basis in homozygous or compound heterozygous mutation in the TGM1 gene on chromosome 14q11.2.

Associated genes (6):
- abca12.L (ATP binding cassette subfamily A member 12 L homeolog): implicated via orthology, IEA based on ABCA12 (Hsa)
- abca12.S (ATP binding cassette subfamily A member 12 S homeolog): implicated via orthology, IEA based on ABCA12 (Hsa)
- abhd5.L (abhydrolase domain containing 5 L homeolog): implicated via orthology, IEA based on ABHD5 (Hsa)
- abhd5.S (abhydrolase domain containing 5 S homeolog): implicated via orthology, IEA based on ABHD5 (Hsa)
- tgm1.L (transglutaminase 1 L homeolog): implicated via orthology, IEA based on TGM1 (Hsa)
- tgm1.S (transglutaminase 1 S homeolog): implicated via orthology, IEA based on TGM1 (Hsa)

Identifier: DOID:0060656
Synonyms: ARCI1; AUTOSOMAL RECESSIVE CONGENITAL ICHTHYOSIS TYPE 1; bathing suit ichthyosis; collodion baby syndrome; collodion baby syndromes; collodion fetus
Parent terms: is a autosomal recessive congenital ichthyosis
